TG(22:2(13Z,16Z)/20:4(5Z,8Z,11Z,14Z)/22:5(4Z,7Z,10Z,13Z,16Z))
Homo sapiens, Harmonizome dataset HMDB Metabolites of Enzymes

Link: http://www.hmdb.ca/metabolites/HMDB54533
Set type: metabolite
Association: protein-metabolite associations by manual literature curation
Measurement: association by literature curation

Genes (34):
- APOA1 (apolipoprotein A1)
- APOA4 (apolipoprotein A4)
- APOA5 (apolipoprotein A5)
- APOB (apolipoprotein B)
- APOC3 (apolipoprotein C3)
- APOE (apolipoprotein E)
- CD36 (CD36 molecule (CD36 blood group))
- CEL (carboxyl ester lipase)
- CES1 (carboxylesterase 1)
- CETP (cholesteryl ester transfer protein)
- CPT1A (carnitine palmitoyltransferase 1A)
- CPT1B (carnitine palmitoyltransferase 1B)
- CPT2 (carnitine palmitoyltransferase 2)
- DGAT1 (diacylglycerol O-acyltransferase 1)
- DGAT2 (diacylglycerol O-acyltransferase 2)
- LIPA (lipase A, lysosomal acid type)
- LIPC (lipase C, hepatic type)
- LIPE (lipase E, hormone sensitive type)
- LIPF (lipase F, gastric type)
- LIPG (lipase G, endothelial type)
- LPL (lipoprotein lipase)
- MGLL (monoglyceride lipase)
- MOGAT1 (monoacylglycerol O-acyltransferase 1)
- MOGAT2 (monoacylglycerol O-acyltransferase 2)
- MOGAT3 (monoacylglycerol O-acyltransferase 3)
- MTTP (microsomal triglyceride transfer protein)
- P4HB (prolyl 4-hydroxylase subunit beta)
- PLB1 (phospholipase B1)
- PNLIP (pancreatic lipase)
- PNLIPRP1 (pancreatic lipase related protein 1)
- PNLIPRP2 (pancreatic lipase related protein 2 (gene/pseudogene))
- PNPLA3 (patatin like domain 3, 1-acylglycerol-3-phosphate O-acyltransferase)
- PNPLA4 (patatin like domain 4, phospholipase and triacylglycerol lipase)
- SLC27A1 (solute carrier family 27 member 1)
